# Regulation of MITF-M-dependent genes involved in pigmentation

Organism: Homo sapiens
Source: Harmonizome dataset Reactome Pathways 2024
Set type: pathway
Association: protein-pathway associations from curated pathways
Measurement: association by literature curation

Genes (42):
ACTB, ACTL6A, AKT2, ARID1A, ARID1B, BCL7A, BCL7B, BCL7C, CREB1, CTNNB1, DCT, DPF1, DPF2, DPF3, GPR143, IRF4, LEF1, MAPK14, MITF, MLANA, MLPH, MYO5A, MYRIP, PMEL, RAB27A,
SMARCA2, SMARCA4, SMARCB1, SMARCC1, SMARCC2, SMARCD1, SMARCD2, SMARCD3, SMARCE1, SOX10, SS18, SS18L1, SYTL2, TFAP2A, TYR, TYRP1, USF1

Link: https://reactome.org/PathwayBrowser/#/R-HSA-9824585
